Glycosphingolipid metabolism
Homo sapiens, Harmonizome dataset Reactome Pathways 2014

The chemical reactions and pathways involving glycosphingolipids, any compound with residues of sphingoid and at least one monosaccharide. (Gene Ontology, GO_0006687)

Link: http://www.reactome.org/PathwayBrowser/#/R-HSA-1660662
Set type: pathway

Genes (38):
ARSA, ARSB, ARSD, ARSF, ARSG, ARSH, ARSI, ARSJ, ARSK, ARSL, ASAH1, ASAH2, CERK, CTSA, ENPP7, GALC, GBA1, GBA2, GBA3, GLA, GLB1, GLB1L, GM2A, HEXA, HEXB,
NEU1, NEU2, NEU3, NEU4, PSAP, SMPD1, SMPD2, SMPD3, SMPD4, STS, SUMF1, SUMF2, UGCG
